# spermatogenic failure 72

Organism: Rattus norvegicus
Source: Rat Genome Database disease ontology annotations
Evidence codes: ISO sequence orthology

A spermatogenic failure characterized by multiple morphologic abnormalities of the sperm flagella, resulting in lack of sperm motility, that has material basis in homozygous mutation in the WDR19 gene on chromosome 4p14.

Genes annotated directly (1):
- Wdr19 (WD repeat domain 19): ISO from OMIM; ISO from ClinVar PMID:16199547

Identifier: DOID:0070571
Synonyms: SPGF72
Parent terms: is a autosomal recessive disease; is a spermatogenic failure
